positive regulation of odontoblast differentiation
Canis lupus familiaris, Gene Ontology annotations

Any process that activates or increases the frequency, rate or extent of odontoblast differentiation.

Identifier: GO:1901331
Synonyms: up regulation of odontoblast differentiation; up-regulation of odontoblast differentiation; upregulation of odontoblast differentiation
Parent terms: is a regulation of odontoblast differentiation; is a positive regulation of neuroepithelial cell differentiation
Regulates: positively regulates odontoblast differentiation
Aspect: biological process
Evidence codes: IEA electronic annotation

Genes annotated directly: involved in, IEA (4):
- BMP4 (bone morphogenetic protein 4)
- CTNNB1 (catenin beta 1)
- IPO7 (importin 7)
- SERPINE1 (serpin family E member 1)
